Organism: Homo sapiens
Source: Alliance of Genome Resources disease annotations
Evidence codes: IAGP association of genotype and phenotype; IEA electronic annotation

Associated genes (5):
- CNGB3 (cyclic nucleotide gated channel subunit beta 3): implicated, IAGP PMID:10958649
- GNAT2 (G protein subunit alpha transducin 2): implicated, IAGP PMID:12077706
- BDNF (brain derived neurotrophic factor): implicated, IAGP PMID:21640793
- TYR (tyrosinase): implicated via orthology, IEA based on tyr (Dre)
- CNGA3 (cyclic nucleotide gated channel subunit alpha 3): implicated, IAGP PMID:11536077

Further genes annotated to more specific terms (8):
- ATF6 (activating transcription factor 6)
- OPN1MW2 (opsin 1, medium wave sensitive 2)
- OPN1SW (opsin 1, short wave sensitive)
- OPN1MW (opsin 1, medium wave sensitive)
- PDE6C (phosphodiesterase 6C)
- OPN1MW3 (opsin 1, medium wave sensitive 3)
- PDE6H (phosphodiesterase 6H)
- OPN1LW (opsin 1, long wave sensitive)

Disease: color blindness
A blindness that is characterized by the inability or decreased ability to see color, or perceive color differences, under normal lighting conditions.
Identifier: DOID:13399
Synonyms: color vision defect; color vision defects; color vision deficiency; colour blindnes; colour blindness; colour vision deficiency
Parent terms: is a blindness
Child terms with annotated genes: blue color blindness (1); red-green color blindness (1); red color blindness (1); achromatopsia (10)
